# positive regulation of granulocyte chemotaxis

Organism: Homo sapiens
Source: Gene Ontology annotations
Aspect: biological process
Evidence codes: IBA biological aspect of ancestor; IDA direct assay

Any process that increases the rate, frequency or extent of granulocyte chemotaxis. Granulocyte chemotaxis is the movement of a granulocyte in response to an external stimulus.

Genes annotated directly (2):
- S100A14 (S100 calcium binding protein A14): involved in, IDA PMID:18606705; IBA
- S100A7 (S100 calcium binding protein A7): involved in, IDA PMID:18606705

Further genes annotated to more specific terms (25):
- NCKAP1L (NCK associated protein 1 like)
- DNM1L (dynamin 1L)
- MDK (midkine)
- CCR7 (C-C motif chemokine receptor 7)
- MYO1F (myosin IF)
- TIRAP (TIR domain containing adaptor protein)
- XCL1 (X-C motif chemokine ligand 1)
- RAC2 (Rac family small GTPase 2)
- MOSPD2 (motile sperm domain containing 2)
- PERP (p53 apoptosis effector related to PMP22)
- DAPK2 (death associated protein kinase 2)
- RAC1 (Rac family small GTPase 1)
- CD74 (CD74 molecule)
- C1QBP (complement C1q binding protein)
- CXCL8 (C-X-C motif chemokine ligand 8)
- C3AR1 (complement C3a receptor 1)
- IL23A (interleukin 23 subunit alpha)
- RIPOR2 (RHO family interacting cell polarization regulator 2)
- C5AR1 (complement C5a receptor 1)
- EDN1 (endothelin 1)
- CCL19 (C-C motif chemokine ligand 19)
- CCL21 (C-C motif chemokine ligand 21)
- CAMK1D (calcium/calmodulin dependent protein kinase ID)
- THBS4 (thrombospondin 4)
- MCU (mitochondrial calcium uniporter)

Identifier: GO:0071624
Parent terms: is a positive regulation of leukocyte chemotaxis; is a regulation of granulocyte chemotaxis
Regulates: positively regulates granulocyte chemotaxis
Child terms with annotated genes: positive regulation of neutrophil chemotaxis (25); positive regulation of eosinophil chemotaxis (1)
